# PD232039

Organism: Homo sapiens
Source: Probes & Drugs

Targets (5):
- AMPC: biochemical pActivity 4.45
- GAA (alpha glucosidase): biochemical pActivity 5.2
- L3MBTL1 (L3MBTL histone methyl-lysine binding protein 1): biochemical pActivity 4.8
- SMN1 (survival of motor neuron 1, telomeric): biochemical pActivity 4.75
- TGR: biochemical pActivity 4.3
